autosomal dominant intellectual developmental disorder 48
Homo sapiens, Alliance of Genome Resources disease annotations

An autosomal dominant intellectual developmental disorder that has material basis in heterozygous mutation in the RAC1 gene on chromosome 7p22.

Identifier: DOID:0080235
Synonyms: autosomal dominant mental retardation 48; INTELLECTUAL DISABILITY, AUTOSOMAL DOMINANT 48; MRD48; RAC1-RELATED CONDITION
Parent terms: is a autosomal dominant intellectual developmental disorder
Evidence codes: IAGP association of genotype and phenotype; IEA electronic annotation

Associated genes (3):
- RAC3 (Rac family small GTPase 3): implicated via orthology, IEA based on Rac1 (Dme)
- RAC1 (Rac family small GTPase 1): implicated, IAGP | implicated via orthology, IEA based on Rac1 (Dme)
- RAC2 (Rac family small GTPase 2): implicated via orthology, IEA based on Rac1 (Dme)
